Relations of Homo sapiens SCN7A in curated interaction databases, through Pathway Commons

SCN7A interacts with MAPT (IntAct) [PMID 35063084].